# SSBP4

Organism: Homo sapiens
Source: Harmonizome dataset Pathway Commons Protein-Protein Interactions
Set type: interacting protein
Association: protein-protein associations from low-throughput or high-throughput protein-protein interaction data
Measurement: association by data aggregation

single stranded DNA binding protein 4.  (NCBI Entrez Gene Database, 170463)

Genes (42):
- ACTL6A (actin like 6A)
- BAZ1B (bromodomain adjacent to zinc finger domain 1B)
- BAZ2A (bromodomain adjacent to zinc finger domain 2A)
- CBFA2T2 (CBFA2/RUNX1 partner transcriptional co-repressor 2)
- CBFA2T3 (CBFA2/RUNX1 partner transcriptional co-repressor 3)
- CBX1 (chromobox 1)
- CBX3 (chromobox 3)
- CBX8 (chromobox 8)
- CHD4 (chromodomain helicase DNA binding protein 4)
- IL36RN (interleukin 36 receptor antagonist)
- ISL1 (ISL LIM homeobox 1)
- LDB1 (LIM domain binding 1)
- LDB2 (LIM domain binding 2)
- LYL1 (LYL1 basic helix-loop-helix family member)
- MBD3 (methyl-CpG binding domain protein 3)
- PBRM1 (polybromo 1)
- PIN1 (peptidylprolyl cis/trans isomerase, NIMA-interacting 1)
- RSF1 (remodeling and spacing factor 1)
- RUNX1 (RUNX family transcription factor 1)
- RUNX1T1 (RUNX1 partner transcriptional co-repressor 1)
- RUVBL1 (RuvB like AAA ATPase 1)
- SAP30 (Sin3A associated protein 30)
- SKIL (SKI like proto-oncogene)
- SMAD2 (SMAD family member 2)
- SMAD4 (SMAD family member 4)
- SMARCA2 (SWI/SNF related BAF chromatin remodeling complex subunit ATPase 2)
- SMARCA4 (SWI/SNF related BAF chromatin remodeling complex subunit ATPase 4)
- SMARCA5 (SNF2 related chromatin remodeling ATPase 5)
- SMARCE1 (SWI/SNF related BAF chromatin remodeling complex subunit E1)
- SSBP2 (single stranded DNA binding protein 2)
- SSBP3 (single stranded DNA binding protein 3)
- SSRP1 (structure specific recognition protein 1)
- SUPT16H (SPT16 homolog, facilitates chromatin remodeling subunit)
- TAL1 (TAL bHLH transcription factor 1, erythroid differentiation factor)
- TCF12 (transcription factor 12)
- TCF4 (transcription factor 4)
- TDP1 (tyrosyl-DNA phosphodiesterase 1)
- TFAP2B (transcription factor AP-2 beta)
- TRIM33 (tripartite motif containing 33)
- UBC (ubiquitin C)
- YAF2 (YY1 associated factor 2)
- YEATS4 (YEATS domain containing 4)

Link: http://www.ncbi.nlm.nih.gov/gene/170463
